GO term: anti-Mullerian hormone receptor signaling pathway
Species: Sus scrofa
Database: Gene Ontology annotations
Description: The series of molecular signals initiated by the binding of anti-Mullerian hormone to its receptor on the surface of a target cell, and ending with the regulation of a downstream cellular process, e.g. transcription. Upon ligand binding, the receptor  forms a complex consisting of two type II and two type I transmembrane serine/threonine kinases. Type II receptors phosphorylate and activate type I receptors which autophosphorylate, then bind and activate SMAD transcriptional regulators.
Identifier: GO:1990262
Synonyms: anti-Mullerian hormone signaling pathway
Parent terms: is a cell surface receptor protein serine/threonine kinase signaling pathway
Aspect: biological process
Evidence codes: IEA electronic annotation; ISS sequence or structural similarity

Genes annotated directly (3):
- AMH (anti-Mullerian hormone): involved in, IEA; ISS
- AMHR2 (anti-Mullerian hormone receptor type 2): involved in, IEA
- SMAD5 (SMAD family member 5): involved in, IEA
